# nuclear chromosome segregation

Organism: Schizosaccharomyces pombe
Source: Gene Ontology annotations
Aspect: biological process
Evidence codes: IEA electronic annotation

The process in which genetic material, in the form of nuclear chromosomes, is organized into specific structures and then physically separated and apportioned to two or more sets. Nuclear chromosome segregation begins with the condensation of chromosomes, includes chromosome separation, and ends when chromosomes have completed movement to the spindle poles.

Genes annotated directly (3):
- cut1 (separase): involved in, IEA
- mph1 (dual-specificity protein kinase Mph1): involved in, IEA
- par1 (serine/threonine protein phosphatase PP2A regulatory subunit B-56 Par1): involved in, IEA

Further genes annotated to more specific terms (120):
alp14, alp4, alp6, alp7, apc14, apc5, ark1, ase1, ask1, bir1, bqt1, bqt2, bqt3, bqt4, bub1, bub3, cam1, ccq1, cdc13, cdc2, clp1, cnd1, cnd2, cnd3, cnp1,
cnp20, cnp3, csi1, csm1, cut14, cut2, cut20, cut3, cut4, cut7, dad1, dad2, dad3, dad4, dad5, dam1, dhc1, dis1, dis2, dlc1, duo1, fta7, gtb1, hhp1, hhp2,
hht1, hht2, hht3, hrk1, hta1, hta2, klp2, klp5, klp6, klp9, kms1, mad1, mal3, mcp6, mde4, meu13, mis12, mis13, mis14, mis20, mis4, mis6, moa1, msd1, mzt1,
nbl1, nda3, ndc80, nnf1, nsk1, nuc2, nuf2, paa1, pcp1, pds5, peg1, pic1, pkl1, pli1, plo1, ppa2, ppc89, psm3, rad21, rad31, raf1, rap1, rec11, rec12, rec7,
rec8, rik1, sad1, sgo1, sgo2, sos7, spc19, spc24, spc25, spc34, spc7, spo4, spo6, swi6, taz1, top1, top2, wdr8, wip1, wpl1

Identifier: GO:0098813
Parent terms: is a chromosome segregation
Child terms with annotated genes: sister chromatid segregation (90); meiotic chromosome segregation (73); spindle elongation (15); chromosome movement towards spindle pole (12); metaphase chromosome alignment (62)
